# negative regulation of cell death (GO:0060548)

Organism: Mus musculus
Source: miEAA, GO Annotations indirect mature

microRNAs (145):
mmu-let-7b-5p, mmu-let-7c-5p, mmu-miR-106a-5p, mmu-miR-106b-5p, mmu-miR-1192, mmu-miR-1199-5p, mmu-miR-122-5p, mmu-miR-124-3p, mmu-miR-125a-5p, mmu-miR-125b-2-3p, mmu-miR-125b-5p, mmu-miR-1264-3p, mmu-miR-129-5p, mmu-miR-1298-5p, mmu-miR-130a-3p, mmu-miR-132-3p, mmu-miR-133a-3p, mmu-miR-136-5p, mmu-miR-138-5p, mmu-miR-140-5p, mmu-miR-142a-5p, mmu-miR-146b-5p, mmu-miR-148a-3p, mmu-miR-148b-3p, mmu-miR-149-5p,
mmu-miR-152-3p, mmu-miR-154-5p, mmu-miR-155-5p, mmu-miR-15a-5p, mmu-miR-16-5p, mmu-miR-17-5p, mmu-miR-181a-5p, mmu-miR-1894-5p, mmu-miR-1936, mmu-miR-1941-5p, mmu-miR-1958, mmu-miR-195a-5p, mmu-miR-1960, mmu-miR-199a-5p, mmu-miR-19a-3p, mmu-miR-19b-3p, mmu-miR-200a-3p, mmu-miR-200b-3p, mmu-miR-200c-3p, mmu-miR-204-5p, mmu-miR-20a-5p, mmu-miR-210-3p, mmu-miR-214-3p, mmu-miR-217-5p, mmu-miR-218-5p,
mmu-miR-22-3p, mmu-miR-223-3p, mmu-miR-224-5p, mmu-miR-23a-3p, mmu-miR-23b-3p, mmu-miR-24-3p, mmu-miR-26a-1-3p, mmu-miR-26a-5p, mmu-miR-27a-3p, mmu-miR-27b-3p, mmu-miR-297a-5p, mmu-miR-297b-5p, mmu-miR-297c-5p, mmu-miR-29b-1-5p, mmu-miR-29b-3p, mmu-miR-301b-3p, mmu-miR-3065-5p, mmu-miR-3069-3p, mmu-miR-3069-5p, mmu-miR-3095-3p, mmu-miR-3097-5p, mmu-miR-30e-5p, mmu-miR-31-5p, mmu-miR-3102-3p, mmu-miR-3105-5p,
mmu-miR-324-3p, mmu-miR-329-3p, mmu-miR-329-5p, mmu-miR-335-3p, mmu-miR-337-5p, mmu-miR-340-5p, mmu-miR-342-3p, mmu-miR-344d-3p, mmu-miR-344e-3p, mmu-miR-3473c, mmu-miR-34a-5p, mmu-miR-34b-5p, mmu-miR-3572-3p, mmu-miR-362-3p, mmu-miR-362-5p, mmu-miR-369-3p, mmu-miR-374b-5p, mmu-miR-374c-5p, mmu-miR-375-3p, mmu-miR-376b-3p, mmu-miR-377-3p, mmu-miR-378a-3p, mmu-miR-410-3p, mmu-miR-421-3p, mmu-miR-425-5p,
mmu-miR-449a-5p, mmu-miR-451a, mmu-miR-466d-5p, mmu-miR-466f-3p, mmu-miR-466h-5p, mmu-miR-466i-3p, mmu-miR-466i-5p, mmu-miR-466j, mmu-miR-466k, mmu-miR-466l-3p, mmu-miR-466l-5p, mmu-miR-466m-5p, mmu-miR-466n-5p, mmu-miR-466q, mmu-miR-467f, mmu-miR-495-3p, mmu-miR-503-5p, mmu-miR-5101, mmu-miR-5134-5p, mmu-miR-541-5p, mmu-miR-574-5p, mmu-miR-590-3p, mmu-miR-653-5p, mmu-miR-669c-3p, mmu-miR-669m-5p,
mmu-miR-673-5p, mmu-miR-677-5p, mmu-miR-684, mmu-miR-6902-3p, mmu-miR-694, mmu-miR-696, mmu-miR-7008-3p, mmu-miR-7013-3p, mmu-miR-7026-3p, mmu-miR-709, mmu-miR-7214-5p, mmu-miR-7234-5p, mmu-miR-741-3p, mmu-miR-763, mmu-miR-7b-5p, mmu-miR-873a-5p, mmu-miR-875-3p, mmu-miR-9-5p, mmu-miR-92a-3p, mmu-miR-93-5p
